REC1
Homo sapiens, Enrichr library ARCHS4 Cell-lines

Set type: genes most highly and specifically expressed in a cell line or tissue across uniformly processed public RNA-seq samples
Resource: http://amp.pharm.mssm.edu/archs4

Genes (2393):
JSRP1, LAX1, DENND5B, HCG4P5, ZNRF2P1, MAML2, SIPA1, CCDC88A, GLULP5, FGD2, TRANK1, GNG3, DDX10, CNR1, CD19, WASHC2FP, MCTP1, LY75-CD302, ASIP, EIF4EP1, RERE, INTS6L, ZNF90, RALGPS1, NCF1C,
OR11H7, CROCCP5, CDH19, SLC35E2B, S1PR2, ARHGAP42, PRAMENP, TMX2-CTNND1, EYA1, RPS26P15, CCR6, IGKC, ZNF530, PREX1, MASP2, SHMT2, GALNT10, CCR1, ENPP7, ZNF853, RELB, ESYT1, ESRRG, PTAFR, GPR18,
CYP4F29P, NLRP2, P2RX1, CD8A, DPEP2, C1DP1, BNIP3P18, ABCB4, DLL3, PRKY, CR2, FOXN4, FMNL1, SLC23A1, ATP5MC2P3, TMC6, ULK4P1, ZNF737, GGA2, IRGM, ANKRD30BP2, KIF21B, ZNF658B, ACVR1C, IPO8,
ADGRE1, PHOSPHO1, MANEAL, ZNF491, TBC1D3B, CD200R1L, SOX7, TAL2, CBL, STK10, FHL5, STAMBPL1, CEACAM21, MAFIP, IZUMO4, SERPINB9, SLC2A5, MEF2C, IGKV3OR2-268, PLCH2, GRM8, NHLH1, CALCRL, PARM1, DNAJA1P2,
PRKDC, SLC7A7, IL21, CD1A, KLHL32, COL11A2, TBC1D10C, MYBPC2, TNNC2, DUX4L27, ICAM3, PTPRQ, GOLGA8K, HSPE1P26, ATP2A3, HERC2P10, KCNQ1, PLGLB2, CRB2, CDH23, ACSL5, TNFAIP3, CAMK1D, ANKRD12, TOMM20P2,
PYHIN1, CCDC88B, SIRT6, IPCEF1, KRT8P46, CNN2P1, TRIM62, GNG8, FABP5P7, POLR2CP1, GEN1, ADAT3, KCNC1, CD200R1, STAT6, GPR33, ASPHD2, PSMB10, ZNF721, P2RY11, GZMB, CBFA2T3, GOLGA2P3Y, HRK, CARMIL2,
IRF5, TNNT3, GSDMD, ARHGAP19-SLIT1, ARL11, RAB39A, DUXAP8, MYO1H, LRRC37A, SLC5A5, CXCR5, EXOSC10, GET1P1, ACTR2, LYN, GPR34, RAD51AP2, IL5RA, SGCA, LIPI, CCDC60, PSD4, CD86, RPL21P120, PARP8,
DDX11L5, DNAJB13, SINHCAFP1, NLGN3, BORCS8-MEF2B, EPS15P1, MYO3A, IRF7, YES1P1, SPDYE17, CLNK, ARID1B, KHDRBS2, BTK, DNM1P31, KCNQ5, FLI1, ZNF85, LAPTM5, IKZF1, SEC31B, ZNF704, SUSD6, ZDHHC17, FCGR2B,
PTPN2, ADGRF5P1, ABI3, CCDC3, SDR42E1, PYCARD, KDM2B, CYRIB, RGS14, RPS6KA1, SH2D3C, ZNF705EP, ALG1L6P, ZNF93, UST, ATM, UBE2G1, THAP12P7, ACSL6, MX1, SPEN, TLR7, TSNAXIP1, SPATC1, FOLR2,
UTS2R, IQCN, E2F8, NFKBIE, SMARCA4, SPIDR, IQGAP2, NLRP11, RPL7P6, MRPL54, IDS, MKNK2, RPS4Y1, RASGRP1, CMPK2, HS3ST3B1, ATP8A1, SP110, CDCA4P4, ZFP82, GRAP, ADAM29, FUT7, KLHL6, BANF1P2,
IRAG2, BSPRY, CAMKV, RECQL4, AZIN1, ANKMY1, SCML4, AIM2, MAP9, KNOP1P1, KASH5, CDKL4, ZNF525, CCNI2, FBXO39, RBM23, HDAC9, DMRTC1B, RHOG, RASAL1, CNIH2, ARID1A, BLOC1S1, ELL3, AFF3,
NBPF10, TTC36, NFKB1, IL9RP3, GYS2, SPACA7, GAPT, GNGT2, RPL7P50, GPR150, CLCN4, KCNJ16, CNBD1, SLC25A1P5, ADTRP, IKZF3, PMF1-BGLAP, LILRB2, TUT4, RASL10A, ARHGDIB, CROCCP4, ACRV1, RPL24P2, TREML2,
USP9Y, IGHG1, MS4A7, DRC11, ANKRD33B, BNIP3P17, DUSP22, CSF1, E2F5, TAS1R3, AQP12A, ETNK1, PNMA5, RGS19, SLC2A7, PRL, KIF26B, TP53TG5, BNIP3P9, ARHGAP25, HRH3, TBR1, SLC2A6, CHRFAM7A, TMPRSS13,
IGLC1, FCRL5, HORMAD2, GTSF1, SH3TC1, GPR174, RAC2, CIAO2AP2, GVINP1, LIPE, FKBP5, FGR, PPM1E, CYP2U1, ZSCAN12P1, COL4A4, OLIG3, PRKCD, RASSF2, GSX2, CRYM, INKA1, TSPAN11, IGHV5-78, HNRNPA3P15,
AMH, CELA2B, CLCF1, DDX11L1, SSTR3, TEX12, CS, CRYBA4, GUSBP4, PRICKLE1, ZCCHC18, RAVER1, PFN1, LHCGR, SIT1, AURKC, HMGB2, BCL2L10, IGLV7-46, MYBL2, ARID3A, EFCAB9, ACTL7A, ST18, TMX4,
SLC8A2, MYL12BP1, KCNAB3, ZDHHC4P1, MSTO2P, IFI16, PPP1R9B, ASB2, FFAR1, LRTM3, RNF224, ITPR2, AQP12B, SPDYE12, IFI30, FAM209B, CCR2, PCF11, TRAF5, PABPN1L, DYRK2, RANBP3L, BPIFB9P, WIPF1, RNF126,
ZFP36, ZNF34, HECA, XKR7, EHD1, PDGFD, CFTR, ST6GALNAC4, TP63, C1DP5, ZNF763, ARHGEF18, SOWAHD, MMP23B, PPP1R1A, LRRC37A15P, ABCD2, CDCA4P1, TRAPPC10, LASP1NB, LPAR5, ORAI2, MEF2B, PLAC8, TG,
ZNF202, FBXO41, RPL3P2, TMEM63C, TIPE2, UTY, MARCHF9, CARD16, ZNF602P, GSTP1P1, RBAK-RBAKDN, SLAMF7, PRSS2, SWSAP1, RESF1, RIPK3, GOLGA8IP, PDLIM1, TLL2, LRRC4, RPS15AP36, WDR91, SELPLG, PGDP1, KCNT1,
GCNT2, MKRN6P, FCGR2C, TBXAS1, OSBPL11, GRK6P1, CCDC188, HEPACAM2, PIP5KL1, HINT1P1, PCDH10, POM121B, CD79B, PPFIBP2, SEPTIN7, TLR10, IL17RA, TENT5C, FCRL4, CROCCP2, ENTPD1, TUBA4B, FITM1, IL18BP, ZNF296,
ATP23, ITGB7, CEACAM1, ZDHHC22, ASLP1, LILRA1, LRRK2, CD74, ZNF723, CDH9, CCL3, HUS1B, BFSP2, TYROBP, OTOL1, IL7, MYD88, CAMK4, IRF4, HIVEP3, NBPF26, PAX5, SCYL3, CYP2E1, SMTNL1,
HIVEP1, KLRC4, FCRLA, ZNF287, CHI3L2, EIF4ENIF1, SPDYE18, ODC1, UCHL1, GSAP, TCEA1P4, AHCYP2, PWWP2AP1, MYLK4, POU2AF1, SNX25P1, MAP3K8, TIMELESS, PPIAP7, SAMSN1, RHOT1P1, GPR158, ADPRH, TFEB, CCL17,
DNAJB8, HCK, PTPN6, HEY2, IL12RB1, CD37, GOLGA8DP, LGALS9, ZFP37, RFPL3S, SEL1L3, UBE2CP2, IRF8, ADGRG5, CENPUP2, ICOS, ULK4P3, ZPBP, OR7E128P, BMS1P12, RNASET2, PRUNE1P1, CD1D, PRDM1, ROR1,
NPIPB6, RGS6, CYS1, MUC20P1, GAL3ST4, FCF1P2, PIK3AP1, ANKDD1B, IGHG2, NPW, SUMO2P15, NFATC1, SEC16B, SLC38A4, IDSP1, SLX1B, KRI1, ZNF439, RPS3AP53, LSMEM1, CTBP2P7, GPR183, TXLNGY, PARP1, ZNF253,
TMEM102, PLCL2, IGHV3-33, RANBP3, TBXT, BAK1P1, TRIM42, MYLK2, TEN1-CDK3, LAP3P2, OAS2, SLC16A11, ZAP70, CTNND2, LSM7, EGR2, IGHG3, RORB, RINL, ZNF441, LIPN, VDAC2P3, SH2B2, FSTL5, RNF144B,
DUTP6, PLEKHA2, LHX2, KCNA6, TET2, IQSEC3P1, LRRC55, LRRC14B, SLAIN1, SPATA45, RPSAP41, PDE6B, WNT9A, UBA7, TYK2, KCNG2, CICP3, NADK, ST8SIA4, TNFRSF14, UBALD2, IL21R, AKAP6, PHB1P6, MPEG1,
IL17C, PECAM1, NCF1B, CLECL1, CASP12, KCNK7, KDM4B, MCM8, CCER2, ANKRD53, ZNF826P, FNBP1, DMRTC1, SETP3, ST14, IL2RG, MS4A14, TVP23A, STARD5, IGHD, DDX11L2, KLRK1, FAR2P2, GLUD1P3, ZNF66,
GSTM1, TMEM163, EML6, SRSF10P1, MSMP, ASS1P12, NCF4, PHF6, PWP2, TIPE1, NFATC2, USP32P3, TLDC2, TESPA1, MT1XP1, N4BP3, OPRL1, RBPMS2P1, ARHGAP30, ZNF682, KLF13, LBH, DENND4B, KLK14, PHACTR2P1,
RPL12P4, GATM, RPL32P29, TRIM72, ABHD17AP5, SLA, HLA-DMA, JAZF1, CRACR2B, HIVEP2, TRIM60P14, OAS1, LRRC32, YJU2, ALOX5AP, KLHDC1, DKK2, RAB28P5, DAZAP2, HNRNPA3P12, CYBB, OSTCP1, TTLL3, POF1B, MAP2K7,
GFI1, TRAF3IP3, MROH3P, KYNUP2, SLFN11, RPSAP20, NRG4, TEN1, CD70, PYDC1, ARRDC2, IFNAR2, DISP3, SCRT1, PFN1P6, SPAG1, AKR1B10P2, TMEM121B, PBRM1, FAM107B, ACKR5, PTMA, PSMB9, TSSK6, USP28,
CATSPERQ, HAO1, GXYLT1P2, HMX2, CD300C, ADRB2, POU3F1, DYNLT4, CDK11B, SH2B3, PARD6A, OMG, ZNF107, CCR7, PLEKHO1, WNT10A, ASTL, RASA4CP, MARCKSL1P1, E2F3P1, FCHO1, RASA4DP, FABP5, HIGD1AP18, LRRC66,
REM2, ZNF285BP, STX11, DTX1, ACTG1P22, HLA-DMB, NLRC4, TIGIT, ZNF256, CCDC187, SNX29P1, PAOX, MMP10, IMPDH1P6, CTAGE7P, DFFBP1, MAB21L1, KLF2, IGSF6, SLC17A9, VMAC, FCRL3, PTPN22, CD69, CCL4,
NRXN1, DOCK11, PTP4A3, FNDC11, NIPAL2, CNOT2, RNF39, PTPN7, EBAG9P1, PRSS1, EEF1DP2, CD38, PTPRB, HSFY3P, ZNF606, MDFIC, SYS1-DBNDD2, OR2K2, EBLN2, YWHABP1, SPI1, RPL7P57, DNM1P32, CD6, RASSF3,
S100Z, GRAPL, RPL7AP10, ERP27, VN1R85P, CDRT15P1, LRRC10, DUSP8P5, PITPNM2, SUCNR1, LTB, OXR1, NPIPA3, HMGB1P29, ZNF461, NIN, SEMA3G, ADAM28, NT5C1A, IGLV5-37, RPS2P32, COL19A1, SYCP2L, KIR2DL1, EPHA10,
ARPP21, RTP5, SESN3, TTF2, ELK2AP, ADORA2A, GIT2, CTCF, RASSF5, INA, CYLD, IGHA1, PIGR, THAP12P6, TBC1D1, ATP6V0D1, RPL18AP7, ICAM2, SDHDP6, ERMN, KLRA1P, VOPP1, FAM43A, ZBTB17, IKBKGP1,
GLYATL1B, VPS13B, TNFAIP8, GM2A, LRRC37A13P, RPL9P33, C7orf57, KCNN3, ZFP3, IFNGR1, ATP10A, PIK3CD, SNX20, TESK1, DNAH10, ZNF706, GAB3, DOK5, GZMH, TTC21A, RUNX3, UBE2J1, RNPS1P1, IL24, GIMAP2,
SAMD9, TMSB15B, P2RX5, CXCR3, CD300A, UVRAG, ROBO2, KDM8, ST6GAL1, GXYLT1P3, CR1, FRMPD1, NPBWR2, TMPRSS15, INTS4P1, ARHGAP45, PTH2R, CXCL9, STMN1, ESPL1, CCDC39, CHD5, BUD13, NBPF8, IGHV1-46,
POLM, GMFG, IFI44, CASP5, ATXN7L2, CLIC6, ANGPTL6, THSD7A, OR6L2P, SMIM35, IGKV1OR10-1, PCSK1N, FOXP2, IER5, NIBAN3, LRRC25, POSTN, SRGN, CARD11, POU5F1P3, CRIPTOP5, CCL3L3, CD80, SLC26A4, AHCYP5,
UNC93B5, RGPD2, OR10AE1P, CYFIP2, KHDC1L, BICDL1, SLC22A15, FCER2, HEATR5B, RPS12P21, MYH15, EIF2S2P3, NGB, APBB1IP, S1PR4, NARS2, IGLV6-57, PEX2, TECTA, BOLA2P2, C10orf143, CACNA1E, GOLGA8J, CD180, TNFRSF13C,
BNIP3P24, ZSWIM3, CXXC5, PKMP3, MFSD2A, SALL3, FCHSD2, IGKV1D-17, DGKA, NXPH4, TEX19, STRBP, PLCB1, CALHM2, OR52B3P, KRTAP5-8, BNIP3P41, CFL1P5, ATF5, GDA, POLD4, FNDC8, ZNF608, TXLNB, NDST2,
UPK3BP1, SNAI3, FAM167A, PAICSP1, TIFAB, ZNF730, KREMEN2, SLC46A3, CNKSR2, PPIEL, HDGFP1, MIDN, RRN3P2, WASHC4, FBXO33, ST3GAL2, PARP10, SELL, ILF3, S1PR1, ABCA9, RPL12P34, FAM131C, SEMA7A, PRDM2,
PSD2, PASK, PMS2P7, ZNF860, MAP2K3, SNX6P1, TOP3BP1, IRAK3, ZBTB39, EVI2B, FAM30B, FDPSP8, CELF2, GRIN3B, CSF2RB, ARHGAP31, GAS1, CRYGS, NCOA7, SIGLEC5, PPIAP19, OTOGL, SRM, ZNF582, VN1R83P,
MMP11, STEAP1, MOB3A, UTP4, ZNF729, BNIP3P16, BACH2, ZNF317, IGLL5, NCF2, VN1R81P, CMTM2, TNRC18P1, ALDH16A1, ARPC1B, ZNF696, ARHGEF33, CNN2P9, MAJIN, SNURF, ABCE1, TRPM4, TSPOAP1, ZNF625-ZNF20, HS3ST3A1,
CAMKK1, XKR6, NAP1L1P2, CEP19, IFNLR1, RRH, CRISP3, ANKLE1, ANKRD62, TNF, PRR29, PLEKHA3P1, CRHR2, BCHE, MYO5BP2, ZNF878, MBD3, IL16, TMEM100, PABPC1, TTC41P, IFT57, ITSN2, SNX29P2, DRP2,
ST3GAL5, RNF41, AFF2, HMGN2, ANKRD36BP2, ACY3, NPM1P25, GPER1, SLC37A2, MBP, SIGLEC10, NPPA, MALT1, ARHGAP24, DNAI7, MILR1, RSPO2, ZNF705A, ITGAE, CCDC107, PDE4B, NAP1L1P3, GOLGA2P11, PARVG, AFTPH,
SAMD9L, ZNF137P, ZNF880, IL10, GNB3, MPZ, SFTPB, CHRNA6, CXCR4, SSH2, TMED8, DENND2D, SRSF10, SNN, GPR152, BHLHE41, FCRL1, UBQLN4P1, TRDV3, F13A1, MRPL4, SNX25, TICAM2, TRBC2, XAF1,
KLF2P2, TMPRSS3, CLEC4A, FBLN2, RSL24D1P11, HLX, INO80B-WBP1, TNFSF8, RPS16P9, NOTCH2, GBP5, CCDC88C, IGKV1OR-3, NRTN, QTRT1, NR4A3, GCNT1, RRM2B, ARHGAP42P2, STX7, EVL, DOP1A, EBF1, AGAP2, PNOC,
SWAP70, HMCN1, MRE11, SOX15, ADGRE3, KRT18P34, LY6H, CATSPER3, BMF, SRP9P1, DAZL, GJA3, NOP56P1, IGLV4-60, ZNF726, SLC44A2, SIK3, CRYBB1, STAP1, TLR6, MROH9, JAM3, BGLAP, ARHGAP9, DERL3,
SYT4, SKOR1, ADGRE4P, PHB1P9, COLQ, CD53, RILPL2, GRK2, KRT17P5, TMEM191A, COL24A1, XYLT1, TMPO, MAP3K1, RASGRF1, CD3D, CUZD1, ZHX2, KMO, RHOQP1, BNIP3P11, ADH6, ERICH3, EMB, LYST,
PDCL3P5, MAP3K7CL, KCNH8, KCNQ3, CYP2C8, EAF2, AVPR1B, ZGLP1, G6PC2, HSPA12B, TRIM22, LPXN, OR7E126P, H2BW2, RGS18, RBM38, TNS3, XRCC3, UBE2SP2, NBPF14, PIK3R5, STAG3L1, AHCYP7, PEBP1P3, MTCO3P44,
ADAMTS7P4, BEST3, GLCCI1, LRP2BP, NGLY1, ZNF671, PFN1P11, VPREB3, ATP5F1B, CNPY1, ACAP2, WDR97, ZCCHC12, WBP1LP2, RAB4B, ZMIZ2, HPCAL4, LFNG, SMC1B, ABCA6, PDCD1, PTPRCAP, CHL1, TMEM235, MSL3,
EGFL6, VASH2, KIAA1614, NRL, PIP5K1B, SRMS, TIGD3, GNAI2P2, RBM20, ITGA4, RPS3AP24, LIPT2, SLC13A1, BOD1L1, ELAPOR1, OR7E87P, DGKB, OTUD6B, SH3BGRL, BNIP3P4, ACP5, CACNA2D2, ENSAP2, LINGO3, ACKR3,
KLF2P1, ASMT, TNFRSF18, TERF1, ZNF556, RPL12P43, RIMS3, NCR2, LRIG1, CNR2, PTK2B, CHN2, BMS1P10, PDE4DIPP1, QRFP, SLC7A5P1, TLR2, OR7E7P, CHIT1, ROCK1, SAP25, WARS1P1, CIR1P2, TNFSF11, NIPSNAP3B,
OR4C6, TIFA, SCIMP, CHODL, RPL7P42, PLEK, DLEU7, FAM81A, AP1B1, POLD3, CHCHD7, CLEC17A, FOXE1, PTTG2, AKNA, CERS4, ACTN4P2, RGL4, NUCLEOLIN, BNIP3P20, MAP4K1, PRR22, CDC42SE2, CD28, MARCHF1,
SALL4P6, HCG4P3, FABP6, ELMO1, ANKRD49, APOBEC3G, PRPS1P2, RNF19A, ABHD17AP4, LY96, DBF4P1, LILRB3, LY86, GLYATL2, CD52, CHIA, SNX18, CD48, ARPC4-TTLL3, IKBKE, ETV1, NPM1P37, GOLGA8H, DOHH, TBC1D27P,
SYVN1, TOX, C1QTNF3-AMACR, NIP7P2, OTOF, DUSP2, AGMAT, BBOX1, NXT2, SPATA3, EIF4BP6, MKRN9P, UNC93B1, GLYATL1P1, OR10AB1P, DENND1C, DEF6, CARNS1, TFAP2E, ZNF266, ERICH6, CHST10, MCOLN2, IFITM5, ENPP4,
KRR1, RUBCN, GVQW1, ZNF569, GPR65, ZFY, RAPGEF1, CYTH4, PIGHP1, HES5, UCP2, HIGD1C, SLC38A1, CCDC191, TLE1P1, TBC1D3L, SLAMF1, TMEM71, IGLC2, PILRA, OSBPL8, BRI3BPP1, PSTPIP1, MYBPC3, ZNF559-ZNF177,
AEBP1, WNK2, GLRA3, DNAH1, METTL1, TESC, EVPLL, ANTXRLP1, AVPR2, SLC15A3, CDK14, QRSL1, UBE2V2P3, ZNF10, AHCYP4, TBC1D26, TMEM156, PRR5, CLDN15, GLIPR1, UBIAD1, PTGES3P4, MCUB, DDX28, KLHL14,
CCDC50, CPT1A, FCRLB, ELK2BP, HNRNPA3P11, TREX2, TCF4, LCN10, PLEKHF2, CD5, RPS15P9, CORO1A, NEXMIF, SNRPN, ZNF141, DTX3L, SLC25A34, KCNMB4, APLF, NAP1L1, GAPDHP42, NAAA, RPUSD4, THAP12, OR13A1,
SCML2P2, FAIM, IGHV3-29, SLC7A6, ALOX15, PYGM, EPB41, SPN, CD40, ZNF414, ADCY10P1, CYP4F35P, SNCB, ZNF100, ELL2P1, VNN2, TTLL11, SLC15A2, RGS13, DNM2, CD3E, GOLGA8M, RIMBP2, PCBP2P1, NUAK2,
CACNA2D3, CPTP, NHLRC4, NOTCH1, RPL6P27, CLEC7A, EPC1, RAB9B, LYG1, SAMHD1, GPR45, CD79A, SSX5, DNM1P34, KRTAP5-9, ALKBH7, ZFC3H1, ITM2C, RGS1, MFNG, LYPLA1, PLEKHG7, PXDNL, IL27RA, DEPDC5,
CTTNBP2, SEMA4D, LYL1, CYP27B1, OAZ1, NAP1L1P1, TRIB2, MNDA, CCDC197, YIPF7, TRPM2, CNDP1, FAM238B, EXOSC3P1, BLNK, RPL23AP68, BMS1P11, KCNK9, TMEM70, CA8, HAPLN1, FAM170B, FKBP6, CBX5, SLC10A2,
TREX1, LAIR1, MKI67, ZNF708, EEF1GP7, HNRNPCP7, FBXO40, SMCHD1, WAS, RSL24D1P6, KLRC4-KLRK1, FOXL1, PMS2P5, RABEP2, CTRL, FNBP4, CDK4, ARPC3, BTBD6P1, POU3F3, CHIAP1, CCL22, ACSS1, SGCZ, ZNF559,
GPR82, SEPTIN7P9, HAUS1P1, AANAT, RASA4, ATOSA, TMEM131L, NLRC3, CORT, PLAAT4, DBNL, UNC93B2, CTSZ, HCLS1, IRF9, GPX7, TMEM170B, HTR3A, ASPDH, EML4, SLC5A10, INSM2, HSH2D, COL9A3, GPSM3,
DNAH10OS, HES6, CAPN14, HCG4P7, TOX2, NRARP, ANOS2P, JAKMIP2, OR8R1P, DHX9P1, KNDC1, SFRP5, EIF4A2P3, OVOL3, CD82, CCR9, TMEM131, PRDX3P2, SPACA1, SMURF2P1, AK4P3, OCA2, CD1E, IGHA2, PFN1P10,
ZNF157, DOCK10, OGT, LPL, RPL23AP20, CCDC62, PLA2G12AP1, NFKBID, LRRC24, ANKRD44, MTMR8, CICP16, ZNF177, ARID5A, TBX21, BCL2L11, ALOX5, PTCRA, TOR3A, MSR1, ESPNL, TIMCCP1, RCC2, IKBKB, FCMR,
RPL9P31, DAPP1, ZNF736, HMGB3P24, CD1B, ATP13A4, PALD1, BAZ2A, SLCO5A1, SNAPC5P1, CCDC102B, FAIM2, KLK1, TERT, ZNF101, VN1R42P, OSM, TRAC, BANK1, NIPA2, HLA-DOB, ZNF816-ZNF321P, LINC00265-2P, FYRD1, NUTM2E,
IL2, ANKRD6, PNMA6B, ANAPC1P1, USP24, ADAM19, ZNF43, ARHGAP4, CCDC141, FAM76B, S100A4, TSSK5P, GLI1, YWHAZP4, CHRNA10, MEX3C, CSK, DNAJC14, ADH5P2, DOK3, PPAN-P2RY11, C6orf163, RPL23AP6, WEE1, NONOP2,
FMO1, NIFKP6, SMIM19, H3P36, ARHGAP15, UNC93B3, YBX2, SNX10, ZP4, CYSRT1, CRYZP1, H3-3A, GXYLT1P4, PROX1, SLIT2, ATPAF2, NCKAP1L, TLR1, UBE2L6, SLC35E2A, CCR12P, GPC2, CYB561A3, JMJD1C, ZFP92,
UCP3, CD22, KMT5AP1, KRT18P52, PLEKHG1, RHOH, ATG16L2, EPHX3, ATP5MC2, ESR2, MATK, SYNRG, DCLK2, CD1C, ALOX12B, LRFN5, PLK3, CDH10, IGLV3-1, DSCAML1, MRGPRD, ABHD17AP3, TMEM255A, SIGLEC14, TOP2B,
HNRNPA1, SCX, TRBC1, FRG2KP, SLC9A9, BICD1, CEP295NL, BIN2, APPL1, LKAAEAR1, RPS26P47, EIF3EP1, CAMP, SASH3, SLC25A47P1, RTP4, RPL9P7, CDK3, ASXL3, BCO2, EIF1AY, SPP1, FAABTP, STAC3, NFATC3,
THSD7B, OR7E47P, SLC18A1, YBX1P2, RUNDC3B, NCF1, RASGRP2, TNFRSF8, MARF1, WNT3, CTXN3, GOLGA8Q, OR56B1, DOCK8, RPIA, TNFRSF4, FMOD, ZNF626, ECEL1, APOBR, SUSD3, NXPE3, UTF1, KHDRBS3, LHX3,
SGF29, SAP18P3, TLR9, BEND4, HNRNPA1P49, HEY1, PMS2P1, GPR75-ASB3, KDM5D, OTOP3, ZNF831, DHFRP1, HCST, IGHM, TUSC1, CARMIL3, CYTIP, TMEM151B, DNLZ, DCANP1, ERLEC1P1, CDKN2C, ZNF775, RGS17P1, P2RX5-TAX1BP3,
SH3GL1P3, PCED1B, KLHL30, CLLU1-AS1, IL23A, LILRB5, SLC37A1, BMP8A, AOAH, LILRB4, CHRM5, ZBP1, THEMIS2, KIAA0040, CDRT15L2, BLK, GOLGA8N, CRISP2, CLVS1, ZNF511-PRAP1, B2M, KLRC2, KLF14, GCNT2P1, TMC8,
ZNF804A, PHEX, ENDOU, PRAMEF19, OR52N4, CDKN2D, CNPY3, NBPF25P, BCL6B, MLC1, BTG2, PLCB2, RASAL3, TRIM38, OR4A49P, INPP5D, CD8B, VASH1, MROH8, EGR3, RAB39B, RAB4B-EGLN2, TMSB4X, CENPS-CORT, CYSLTR1,
KIR3DL2, CD72, KIF25, RASA4B, SUMO2P19, CNTRL, MYOM2, WASH4P, HOXC4, SEPTIN1, JAML, RAB30, FBXO10, GAB1, ZBTB32, EED, COXFA4L2, POU2F2, ABCA7, AJAP1, TMOD4, VAV1, DOK7, SF3A3P1, C2CD5,
PROKR1, NTS, FUT8, UPF3AP3, SLC23A3, FCGBP, P2RY10, CPNE9, LIMD2, SLC29A1, NBPF13P, PPP1R16B, UNC93B6, ATP1A3, TMEM200A, DTX4, SETX, PKD1L1, DCK, LIMS2, GABRR2, PGLYRP1, GTSF1L, NRROS, ZNF572,
CDRT15, CD83, LAMP5, PKHD1L1, GOLGA8S, TRIM26BP, CD24, WDR17, CNTNAP4, COL6A4P1, PGD, GNAI2, PMS2P10, ZNF653, NLRP1, ZC3H12D, GP1BA, MTCO1P28, NTNG1, ZNF355P, BCL2A1, IL19, KLHDC7B, KCNH4, HNRNPA1P9,
EPM2A, CCDC69, PLEKHG4B, KCNA5, RGPD1, SEPTIN14P12, CBLB, REL, CLXN, HLA-J, ISCA1P1, ZAR1L, P2RY2, RPS26P52, USF1, CSPG4P13, UMODL1, SAMD7, NRN1L, GMIP, ZFP28, RPL34P22, H3P6, GNMT, TMEM88,
SETP17, LRRC37A9P, PDE3B, KLRG1, RSAD2, BATF, PARP15, SYK, R3HDM4, FAM163B, RPL36AP15, VWA5B2, SLC25A27, DDI2, IL4I1, FBXO43, DRC3, TAGAP, CT45A11P, FRY, ATRNL1, PDE1B, EGR4, SLC5A11, HORMAD1,
ZNF547, LTA, RHBDL3, ASCL4, MTND4P9, RANBP10, ARAP1, FNDC5, NCR3, RALGPS2, LCK, RPL31P11, RNASE6, SMIM14, PPAN, AGER, RASGEF1B, KLRC3, FLG2, ILKAP, C1QTNF3, SMARCB1, PLPP4, KRAS, DCAF4L1,
PTGES3, IL20RA, SLC25A36P1, SETP9, IL18R1, TLR8, MTCO1P31, EPHB6, POPDC2, FAM170A, SETBP1, TMPRSS5, GRK5, ADM5, SMIM17, RASSF6, TRIM60P18, LRIT3, GKAP1, SPCS2P4, KSR2, TSSK4, PIK3CG, MSNP1, PLXNC1,
PCDH15, ZNF418, LCN1, COCH, SLC12A8, GOLGA8R, LMBRD1, CD300LB, RPL23AP39, MPND, GPR75, GLRXP3, SLC43A2, KBTBD8, INPP4A, LDLRAD4, TGFBR3L, EVI2A, ABCB1, FMNL3, NPAP1P3, ADAM8, CLEC2B, COQ10A, KCND1,
ADARB2, SIDT1, PPP1R17, MS4A1, EPSTI1, TMEM243, DUS3L, SSPN, GOLGA6L22, ASB12, NOTCH4, RPL41, BCRP3, IL10RA, CALHM1, FAM30C, AKR7A3, PATL2, JAK3, STAU2, RPL12P9, TMEM132B, IL18RAP, PGAM1P7, JADE2,
NPIPA2, MTMR1, LNPEP, BEND5, ZNF416, UBE2FP3, TAF7L, RPL7P60, IKZF2, ZIK1, TBC1D28, PTGER4, GIMAP8, ZFYVE26, RCSD1, GNG2, ACP3, SH3BP1, TNNI2, IL9R, RPS4Y2, MZB1, N4BP2L1, ZNF784, TBX19,
MYO1G, SIDT2, KCNH2, CERKL, TNFRSF1B, SPIB, TNFRSF17, VN1R9P, RIC3, ATP6V1G1P2, NPIPB9, JCHAIN, MICAL1, STK4, CPNE5, LDB3, MCFD2P1, COX4I2, CXCL10, FGD3, ZBTB24, SPPL2B, LY75, ZNF501, JAM2,
TRBV29-1, PVRIG2P, FBXO42, FAM174B, RSPH1, ACTG1P9, ETS1, STIMATE-MUSTN1, DOCK2, ICOSLG, IL13, NODAL, CNN3P1, PKIA, ZBED5, MARCKS, SCN4A, DLGAP3, CCND1, PRKCB, BMPR1AP1, TNFRSF13B, RELT, DENND3, OR7E22P,
TPRG1, GRK3, ITIH4, BTNL10P, MAGOH2P, BIRC3, SP3P, SLC25A1P1, PDE7A, ACAP1, PIK3R6, HCRTR1, GSPT2, INPPL1, ITGAL, FAM209A, CAPN3, PCBP3, FNTA, OR52P1, CYP3A7-CYP3A51P, KRT8P26, RNF121, CHST2, REG4,
GPR55, ITPKB, VWA2, GPCPD1, CST7, KRTAP5-7, CCNP, ZBTB44, STARD9, E2F2, IFI44L, TBL1Y, NACA, EMBP1, LPGAT1, RPS12P28, LCP1, LARP4, CEPT1, KLRC1, BNIP3P15, HOOK3, BCL11A, CIITA, ZNF700,
MMP1, DPY19L1P2, TCEA1, DDX55P1, TCF3, ADAP2, VN1R67P, FDXACB1, SYS1, HVCN1, ASCL1, FNDC9, CD47, ANKRD46, DPRXP6, BMS1P22, AUTS2, SYTL1, CNTF, RPS12P20, PDCD4, CAB39L, TMPRSS6, OGFRL1, ACTL7B,
NLRP7, ANKRD13B, TM6SF1, MRPL49P2, ZNF430, CFAP144P1, SHISA7, WDFY4, SHISA3, P2RY8, ARHGAP17, PTPRC, FYTTD1, FEM1AP2, TMEFF1, HSPA7, PIM2, LDHAL6A, TCL1B, PDHA2, RNGTTP1, CCL4L2, KCNJ8, RPL18P11, TTC9,
FAM86HP, ENOX2, PELI1, CIMAP3, SEPTIN6, RBM11, DDX11L10, HNRNPA1P70, SOCS5P4, KCNA3, SMARCC2, KRT18P6, TTC24, CDK11A, PMS2P2, SMKR1, UNC93B4, RTL5, ASB14, MAGEB18, SIGLEC6, LSP1, PHF20L1, GPR132, ZNF14,
TEP1, RNGTT, GARIN2, IL1R2, DDX3Y, DIP2B, ZNF610, ULK4P2, FYN, SPOCK2, DAP3P1, TMSB4Y, TBC1D9, RPL21P65, FCRL2, SLCO1A2, ITGAM, GH1, GUSBP8, TLR4, TUBA8, DEGS2, PLD4, BCL2, BMS1P9,
IGKV1OR-2, SPTA1, OTULIN, MIS18BP1, ATP5PBP5, RDH5, KCNJ1, CD84, FAM32BP, P2RY13, ZBTB18, ADAMTS6, MSANTD1, FAM78A, AKT3, DNASE1L3, HCG27, TRIM34, IGKV1-33, PYM1, BMP5, MEIKIN, PNLDC1, C9, ZNF486,
NAPSA, HMGB1P41, ESPNP, MYO5BP1, GALNT8, TNFSF10, MYO7B, RHOXF1, ATP6V1G1P7, CEACAM3, LILRA4, CHD1, RHBDF2, LRRN1, RNF175, HIP1R, MOXD1, NFKB2, NBPF7P, NAPSB, MTHFR, KCNC3, SEC14L1P1, PLGLB1, SERPINA9,
IFIT3, CSNK1G2, ARID3C, KCNC2, SLAMF6, NBPF17P, SOS1, CYRIA, TMA16P1, SLC34A3, PVRIG, CFAP184, SP140, SOX11, ENPP2, BCL7A, CXXC4, EBI3, CEP164P1, FAM110A, ANKRD20A18P, CTSS, AK6P2, LRRC56, TEX21P,
NEK8, TP53I11, REC8, KIR2DL3, ABHD6, OR5K2, DNMT1, RPSAP13, CASP1, LPCAT1, MYH3, KDM4D, LIMD1, TRAF3, FAM177B, STMN1P1, FMO2, OFD1P6Y
